RREB1 (ras responsive element binding protein 1)
Homo sapiens, ChEA3 tissue library, adipose

Content: genes co-expressed with the factor in samples of this tissue

Co-expressed genes (300):
TNRC6B, SZT2, KMT2C, CCDC169, HECTD4, PTPRS, ARID1B, ERVW-1, TULP4, ESR2, ADAM32, PCDH9, KANSL1, NFIA, AP002962.1, MPV17L, FBXO15, CTCFL, BCAS3, RP11-124L9.2, TRAPPC3L, RP11-15J10.8, DDX3P1, TIGD1, CREBBP,
HIPK2, ADGB, ZNF471, ZNF562, EFCAB6, INO80C, RP11-386I23.1, SHPRH, RP11-536C10.3, ZNF407, SMAD2, RP11-454F8.2, ANKRD20A19P, VPS13D, FAM193A, MYCBP2, DIP2C-AS1, FBXL20, ASH1L, TPH2, MKRN5P, KCNC4, LHFPL5, SYNE3, SLFN12L,
POTEC, XRCC2, UTRN, MAST4, ZEB2, NFX1, NOTCH2NLA, FCRL5, AAK1, EP300, HERC1, RP11-9J18.1, PRRC2C, ANO2, SERPINA10, FOXK1, TNRC6C, SPATA6L, LPP, CYP46A1, ATF7IP, POU2F1, ZBTB37, SYNE2, CHP2,
LCLAT1, SMG1, KAT6A, HERC2, CHD9, SMG1P3, DMD, ALMS1, ACSM2A, ACSF3, TET2, TTC34, BAZ2B, IGFL4, MICAL3, PATJ, CCDC30, TACC2, HOOK3, CEACAM1, GSTO2, MDM4, TFAP4, AP000769.1, KIF1B,
CCSER1, EPPIN, TNS1, TLN2, METTL21A, ASB4, NOPCHAP1, ZNF814, NFIB, CDR1, KMT2A, MEGF11, SCART1, NPIPB4, AGO3, KALRN, CHST12, WNK1, SERBP1P6, MBD5, SPATA31G1, POLR2J3, USF3, RP11-646I6.3, EHMT1,
NUTM2B, CSMD3, HELZ, PCNT, TRAPPC9, ZNF891, GALR1, ZNF264, TTC7B, ARHGAP31, AKR1B15, ZNF91, SPDYE16, RPS27P16, HTN1, RLIMP1, FGF13, GDAP2, PCDHB13, ZNF429, ARL17B, SHOC1, TECRL, SPEN, CCDC144BP,
AC008072.1, RALGAPA2, NRDE2, HLA-DQA1, TEX9, RP11-749H20.3, KIAA0825, RP11-10O17.1, DDHD1, CTD-2554C21.2, IQCF3, SLC22A25, TCAF2, RP1-76C18.1, BLTP1, CFAP69, B4GALNT2, PSG3, EFCAB5, RDH16, UGT1A1, TEX35, POTEI, MAK, HTT,
KMT2D, CARINH, SPECC1, ASB3, RP11-188C12.2, MGA, PSG8, DNHD1, RP11-139K1.2, TAMM41, MYLK3, AFG2A, TUT4, BRD10, ANKRD36B, SMG1P1, MTRFR, ATXN7, ZNF609, RP11-203I2.2, MYORG, CTC-479C5.12, RNF213, PGBD2, RP11-1264N5.1,
GADL1, PHC3, C6orf163, CCDC144A, CEACAMP5, LOC100421166, UBR4, C4BPB, DDX43P1, FBXL2, YLPM1, ABCA6, KCNV1, RPL7L1P9, SHISA9, ADAM20, GATAD2B, ZNF483, SMG1P5, ZNF670-ZNF695, AHNAK, CEACAM8, DRC8, CFLAR, ZNF493,
EGFEM1P, NHLRC2, PRDM7, CPLANE1, RP11-274B21.1, HUWE1, KLRD1, INSR, CSPP1, AKAP9, MAGI2, CRYBG3, CEACAMP10, EYS, SRMP2, RP11-484L7.2, CTD-2540L5.9, RPS4XP5, POU5F2, GAB1, RUNX1T1, LRRC74B, CFL1P1, VPS13C, UBN2,
ARID1A, CFAP251, CCDC40, ZFYVE26, TAS2R13, GLB1L3, RPS6KA5, TTC28, WDFY3, EXOSC6, TAF8, ZBTB16, ZC3H4, IBA57, ZNF782, MYH7B, MACF1, RBM28, LCOR, ZZEF1, STARD9, UVSSA, HTR1DP1, CLASP1, CYP3A5,
CYB5R5, CCDC122, KDM5A, YES1P1, MMS22L, RP11-453N18.1, FRMD4A, ZNF141, WTIP, KYNU, VPS13B, RGPD5, ZNF462, DPH6, PRR14L, RPL12P20, MAVS, BMP2KL, GPR83, NF1, AL354822.1, PDZD9, ZNF442, KMT2E, NFIC
